microRNA set: hexose transmembrane transport
Species: Homo sapiens
Database: miEAA, miRPathDB GO Biological process mature

microRNAs (9):
hsa-miR-125a-5p, hsa-miR-126-3p, hsa-miR-143-3p, hsa-miR-145-5p, hsa-miR-184, hsa-miR-19a-3p, hsa-miR-3678-5p, hsa-miR-4323, hsa-miR-451a
